# Cenobamate

Organism: Homo sapiens
Source: Probes & Drugs

Targets (26):
- GABRA1 (gamma-aminobutyric acid type A receptor subunit alpha1): positive allosteric modulator; drug target
- GABRA2 (gamma-aminobutyric acid type A receptor subunit alpha2): positive allosteric modulator; drug target
- GABRA3 (gamma-aminobutyric acid type A receptor subunit alpha3): positive allosteric modulator; drug target
- GABRA4 (gamma-aminobutyric acid type A receptor subunit alpha4): allosteric modulator; biochemical pActivity 4.38
- GABRA5 (gamma-aminobutyric acid type A receptor subunit alpha5): positive allosteric modulator; drug target
- GABRA6 (gamma-aminobutyric acid type A receptor subunit alpha6): allosteric modulator; biochemical pActivity 4.24
- GABRB1 (gamma-aminobutyric acid type A receptor subunit beta1): positive allosteric modulator; drug target
- GABRB2 (gamma-aminobutyric acid type A receptor subunit beta2): positive allosteric modulator; drug target
- GABRB3 (gamma-aminobutyric acid type A receptor subunit beta3): positive allosteric modulator; drug target
- GABRD (gamma-aminobutyric acid type A receptor subunit delta): positive allosteric modulator; drug target
- GABRE (gamma-aminobutyric acid type A receptor subunit epsilon): positive allosteric modulator; drug target
- GABRG1 (gamma-aminobutyric acid type A receptor subunit gamma1): positive allosteric modulator; drug target
- GABRG2 (gamma-aminobutyric acid type A receptor subunit gamma2): positive allosteric modulator; drug target
- GABRG3 (gamma-aminobutyric acid type A receptor subunit gamma3): positive allosteric modulator; drug target
- GABRP (gamma-aminobutyric acid type A receptor subunit pi): positive allosteric modulator; drug target
- GABRQ (gamma-aminobutyric acid type A receptor subunit theta): positive allosteric modulator; drug target
- SCN10A (sodium voltage-gated channel alpha subunit 10): inhibitor; drug target
- SCN11A (sodium voltage-gated channel alpha subunit 11): inhibitor; drug target
- SCN1A (sodium voltage-gated channel alpha subunit 1): inhibitor; drug target
- SCN2A (sodium voltage-gated channel alpha subunit 2): inhibitor; drug target
- SCN3A (sodium voltage-gated channel alpha subunit 3): inhibitor; drug target
- SCN4A (sodium voltage-gated channel alpha subunit 4): inhibitor; drug target
- SCN5A (sodium voltage-gated channel alpha subunit 5): inhibitor; drug target
- SCN7A (sodium voltage-gated channel alpha subunit 7): inhibitor; drug target
- SCN8A (sodium voltage-gated channel alpha subunit 8): inhibitor; drug target
- SCN9A (sodium voltage-gated channel alpha subunit 9): inhibitor; drug target
